Organism: Homo sapiens
Source: Harmonizome dataset GO Biological Process Annotations 2025
Set type: biological process
Association: gene-biological process associations from curated gene annotations
Measurement: association by literature curation

Genes (54):
SPAST LRGUK CFAP46 RSPH1 TOGARAM1 GAS2L1 DNAAF1 RSPH4A CHORDC1 CFAP74 TTLL3 CAPN6 SPEF1 GAS2L2 CCDC66 PIERCE2 NAV1 AAAS KIF20A NUMA1 PLK1 MAP1S RSPH6A RSPH9 NCKAP5
FOXJ1 TPPP3 CLIP1 JHY ZNF207 CCDC40 STK36 MAPRE2 SPAG16 RP1L1 CDK5RAP2 CCSER2 CFAP206 TRIM46 PSRC1 TTLL8 IFT56 SPACA9 HOATZ TTLL6 DRC4 TPPP NCKAP5L MTCL1 CLASP1
TPPP2 TTLL13 PIERCE1 MARK4

Set: microtubule bundle formation
A process that results in a parallel arrangement of microtubules. (Gene Ontology, GO_0001578)
Link: http://amigo.geneontology.org/amigo/term/GO:0001578
